Organism: Caenorhabditis elegans
Source: Alliance of Genome Resources disease annotations
Evidence codes: IEA electronic annotation

Associated genes (1):
- eat-3 (Dynamin-like GTPase OPA1, mitochondrial): implicated via orthology, IEA based on MGM1 (Sce), OPA1 (Hsa), Opa1 (Dme), Opa1 (Mmu); IEA based on OPA1 (Hsa)

Disease: optic atrophy 1
An optic atrophy characterized by early childhood onset of visual impairment, temporal optic disc pallor, color vision deficits, and centrocecal scotoma of variable density that has material basis in heterozygous mutation in the OPA1 gene on chromosome 3q29.
Identifier: DOID:0111441
Synonyms: AUTOSOMAL DOMINANT OPTIC ATROPHY CLASSIC FORM; autosomal dominant optic atrophy Kjer type; dominant optic atrophies; Dominant Optic Atrophy; hereditary optic atrophy, autosomal dominant; hereditary optic atrophy, dominant
Parent terms: is a autosomal dominant disease; is a mitochondrial metabolism disease; is a Hereditary Optic Atrophies
